PRPF39 (Homo sapiens): relations recorded in MSigDB transcription factor motif sets

PRPF39 has its expression controlled by FOXC1; NF1; REPIN1.